# remnant of Rathke's pouch

Organism: Mus musculus
Source: Alliance of Genome Resources curated wild-type expression
Aspect: anatomical structure

Genes expressed here (128):
- Acvr1 (activin A receptor, type 1): (TS20, immunohistochemistry) PMID:10704880; (TS23, immunohistochemistry) PMID:10704880
- Adamts9 (ADAM metallopeptidase with thrombospondin type 1 motif 9): (TS21, RNA in situ) PMID:15939373
- Aff1 (AF4/FMR2 family, member 1): (TS20, RNA in situ) PMID:9365243
- Aoc3 (amine oxidase, copper containing 3): (TS22, immunohistochemistry) PMID:18729210; (TS20, immunohistochemistry) PMID:18729210
- Ascl1 (achaete-scute family bHLH transcription factor 1): (TS21, RNA in situ) PMID:18996108
- Atrx (ATRX, chromatin remodeler): (TS25, RNA in situ) PMID:7874112
- Barx2 (BarH-like homeobox 2): (TS22, RNA in situ) PMID:15728386
- Bex1 (brain expressed X-linked 1): (TS21, RNA in situ) PMID:33100228
- Bex2 (brain expressed X-linked 2): (TS21, RNA in situ) PMID:33100228
- Bex3 (brain expressed X-linked 3): (TS21, RNA in situ) PMID:33100228
- Bex4 (brain expressed X-linked 4): (TS21, RNA in situ) PMID:33100228
- Bmp2 (bone morphogenetic protein 2): (TS20, RNA in situ) PMID:17359964
- Bmpr1a (bone morphogenetic protein receptor, type 1A): (TS20, RNA in situ) PMID:7750489
- Brpf1 (bromodomain and PHD finger containing, 1): (TS20, knock-in reporter) PMID:24646517
- Casp3 (caspase 3): (TS20, immunohistochemistry) PMID:18037398
- Ccn2 (cellular communication network factor 2): (TS22, immunohistochemistry) PMID:10595311
- Ccnd2 (cyclin D2): (TS20, immunohistochemistry) PMID:17367776
- Ccne1 (cyclin E1): (TS20, immunohistochemistry) PMID:22154697
- Cdh1 (cadherin 1): (TS21, immunohistochemistry) PMID:18996108
- Cdh2 (cadherin 2): (TS21, immunohistochemistry) PMID:18996108
- Cdkn1a (cyclin dependent kinase inhibitor 1A): (TS20, immunohistochemistry) PMID:22154697
- Cdkn1c (cyclin dependent kinase inhibitor 1C): (TS20, RNA in situ) PMID:15888726
- Cga (glycoprotein hormones, alpha subunit): (TS20, RNA in situ) PMID:11944940
- Chd7 (chromodomain helicase DNA binding protein 7): (TS20, RNA in situ) PMID:16207732
- Col2a1 (collagen, type II, alpha 1): (TS20, immunohistochemistry) PMID:1879364
- Crabp2 (cellular retinoic acid binding protein II): (TS21, RNA in situ) PMID:1333403; (TS20, RNA in situ) PMID:1333403; 1 more
- Cthrc1 (collagen triple helix repeat containing 1): (TS22, RNA in situ) PMID:16678498
- Ddx20 (DEAD box helicase 20): (TS21, RNA in situ) PMID:12007404
- Dlk1 (delta like non-canonical Notch ligand 1): (TS24, immunohistochemistry) PMID:30888503
- Dll1 (delta like canonical Notch ligand 1): (TS22, RNA in situ) PMID:14732396
- Dlx1 (distal-less homeobox 1): (TS20, RNA in situ) PMID:19121383
- Dlx3 (distal-less homeobox 3): (TS22, RNA in situ) PMID:19121383
- Dnmt1 (DNA methyltransferase 1): (TS20, RNA in situ) PMID:17931718; (TS20, RT-PCR) PMID:17931718
- Eda (ectodysplasin-A): (TS20, RNA in situ) PMID:12972005
- Epha2 (Eph receptor A2): (TS20, immunohistochemistry) PMID:8183555
- Eps15 (EGFR pathway substrate 15): (TS22, immunohistochemistry) PMID:10906484
- Eps15l1 (EGFR pathway substrate 15-like 1): (TS22, immunohistochemistry) PMID:10906484; (TS20, immunohistochemistry) PMID:10906484
- Etv3 (ets variant 3): (TS21, RNA in situ) PMID:12007404
- Eya1 (EYA transcriptional coactivator and phosphatase 1): (TS20, RNA in situ) PMID:9006082
- Fbxo25 (F-box protein 25): (TS22, RNA in situ) PMID:16278047
- Fgfr2 (fibroblast growth factor receptor 2): (TS22, RNA in situ) PMID:8393815; (TS20, immunohistochemistry) PMID:15037319
- Fn1 (fibronectin 1): (TS20, immunohistochemistry) PMID:8937746
- Foxd1 (forkhead box D1): (TS20, RNA in situ) PMID:7815060
- Foxf1 (forkhead box F1): (TS20, knock-in reporter) PMID:12711542
- Foxg1 (forkhead box G1): (TS20, knock-in reporter) PMID:7605629
- Foxm1 (forkhead box M1): (TS21, immunohistochemistry) PMID:21270518
- Fzd6 (frizzled class receptor 6): (TS20, RNA in situ) PMID:18351662; (TS22, RNA in situ) PMID:18351662; 1 more
- Gipc1 (GIPC PDZ domain containing family, member 1): (TS22, immunohistochemistry) PMID:10414980
- Gli1 (GLI-Kruppel family member GLI1): (TS20, RNA in situ) PMID:28807898; (TS22, RNA in situ) PMID:28807898
- Gli3 (GLI-Kruppel family member GLI3): (TS21, RNA in situ) PMID:1289066
- Gpx1 (glutathione peroxidase 1): (TS24, RNA in situ) PMID:15789223; (TS23, RNA in situ) PMID:15789223; 1 more
- Gpx3 (glutathione peroxidase 3): (TS22, RNA in situ) PMID:21948268
- Hes1 (hes family bHLH transcription factor 1): (TS24, RNA in situ) PMID:17367776; (TS20, RNA in situ) PMID:14732396; 2 more
- Hesx1 (homeobox gene expressed in ES cells): (TS20, RT-PCR) PMID:17931718; (TS20, RNA in situ) PMID:8638120; 4 more
- Hspg2 (perlecan (heparan sulfate proteoglycan 2)): (TS20, immunohistochemistry) PMID:9337134
- Id2 (inhibitor of DNA binding 2): (TS20, RNA in situ) PMID:7637581
- Id3 (inhibitor of DNA binding 3): (TS20, RNA in situ) PMID:7547505
- Igf2 (insulin-like growth factor 2): (TS20, RNA in situ) PMID:11944940
- Igfbp5 (insulin-like growth factor binding protein 5): (TS20, RNA in situ) PMID:11944940
- Il17rd (interleukin 17 receptor D): (TS20, RNA in situ) PMID:11960706
- Isl1 (ISL1 transcription factor, LIM/homeodomain): (TS22, immunohistochemistry) PMID:18996108; (TS20, immunohistochemistry) PMID:17359964; 1 more
- Itgb5 (integrin beta 5): (TS22, RNA in situ) PMID:11936189; (TS21, RNA in situ) PMID:11936189
- Lama1 (laminin, alpha 1): (TS21, immunohistochemistry) PMID:9603432; (TS26, immunohistochemistry) PMID:9603432; 1 more
- Lama3 (laminin, alpha 3): (TS21, RNA in situ) PMID:7665604
- Lamb1 (laminin B1): (TS21, immunohistochemistry) PMID:9603432; (TS20, immunohistochemistry) PMID:9603432; 1 more
- Lhx3 (LIM homeobox protein 3): (TS20, immunohistochemistry) PMID:18996108; (TS20, immunohistochemistry) PMID:16859901; 5 more
- Lonp2 (lon peptidase 2, peroxisomal): (TS20, RT-PCR) PMID:17931718; (TS20, RNA in situ) PMID:17931718
- Lpar2 (lysophosphatidic acid receptor 2): (TS20, RNA in situ) PMID:18924241
- M6pr (mannose-6-phosphate receptor, cation dependent): (TS25, RNA in situ) PMID:1319896
- Mirg (miRNA containing gene): (TS21, RNA in situ) PMID:22033866
- Mki67 (antigen identified by monoclonal antibody Ki 67): (TS23, immunohistochemistry) PMID:28766996; (TS20, immunohistochemistry) PMID:22154697
- Msx1 (msh homeobox 1): (TS20, RNA in situ) PMID:1685989
- Nme1 (NME/NM23 nucleoside diphosphate kinase 1): (TS20, knock-in reporter) PMID:12848338
- Nnat (neuronatin): (TS25, RNA in situ) PMID:7556909; (TS23, RNA in situ) PMID:7556909; 1 more
- Notch2 (notch 2): (TS20, RNA in situ) PMID:14732396; (TS22, RNA in situ) PMID:14732396; 3 more
- Notch3 (notch 3): (TS22, RNA in situ) PMID:14732396
- Npnt (nephronectin): (TS21, immunohistochemistry) PMID:11470831
- Nrp1 (neuropilin 1): (TS22, immunohistochemistry) PMID:10414980
- Ofd1 (OFD1, centriole and centriolar satellite protein): (TS24, RNA in situ) PMID:11179005; (TS22, RNA in situ) PMID:11179005
- Pax6 (paired box 6): (TS23, RNA in situ) PMID:1687460; (TS26, RNA in situ) PMID:1687460; 2 more
- Pcdh15 (protocadherin 15): (TS22, RNA in situ) PMID:11429292
- Pcdh19 (protocadherin 19): (TS20, RNA in situ) PMID:16682261; (TS23, RNA in situ) PMID:16682261
- Pcsk2 (proprotein convertase subtilisin/kexin type 2): (TS24, RNA in situ) PMID:8389457; (TS26, RNA in situ) PMID:8389457; 2 more
- Pdgfa (platelet derived growth factor, alpha): (TS28, knock-in reporter) PMID:25166724
- Pitx1 (paired-like homeodomain transcription factor 1): (TS21, RNA in situ) PMID:9186059; (TS20, immunohistochemistry) PMID:18037398; 1 more
- Pitx2 (paired-like homeodomain transcription factor 2): (TS21, RT-PCR) PMID:9147650; (TS20, RNA in situ) PMID:9347917; 1 more
- Plagl1 (pleiomorphic adenoma gene-like 1): (TS20, RNA in situ) PMID:15888726
- Plxna2 (plexin A2): (TS22, RNA in situ) PMID:15661641
- Plxnb1 (plexin B1): (TS22, RNA in situ) PMID:15661641
- Plxnb2 (plexin B2): (TS22, RNA in situ) PMID:15661641
- Preb (prolactin regulatory element binding): (TS20, RNA in situ) PMID:10704286
- Prelid2 (PRELI domain containing 2): (TS21, RNA in situ) PMID:19847657
- Ptch1 (patched 1): (TS26, RNA in situ) PMID:28807898; (TS22, RNA in situ) PMID:28807898; 1 more
- Ptprf (protein tyrosine phosphatase receptor type F): (TS22, RNA in situ) PMID:9784606
- Rarb (retinoic acid receptor, beta): (TS20, RNA in situ) PMID:1966045
- Rax (retina and anterior neural fold homeobox): (TS22, RNA in situ) PMID:19121383
- Rb1 (RB transcriptional corepressor 1): (TS20, immunohistochemistry) PMID:22154697
- Reln (reelin): (TS20, RNA in situ) PMID:9337136
- Rgs2 (regulator of G-protein signaling 2): (TS20, RNA in situ) PMID:15661635; (TS22, RNA in situ) PMID:15661635
- Safb (scaffold attachment factor B): (TS20, RNA in situ) PMID:17931718; (TS20, RT-PCR) PMID:17931718
- Sgpl1 (sphingosine phosphate lyase 1): (TS20, immunohistochemistry) PMID:23041657
- Six3 (sine oculis-related homeobox 3): (TS20, RNA in situ) PMID:8575305
- Skil (SKI-like proto-oncogene): (TS20, RNA in situ) PMID:8834472
- Sod1 (superoxide dismutase 1, soluble): (TS26, immunohistochemistry) PMID:18716442; (TS21, immunohistochemistry) PMID:18716442; 4 more
- Sod2 (superoxide dismutase 2, mitochondrial): (TS25, immunohistochemistry) PMID:21710439; (TS25, RNA in situ) PMID:21710439; 9 more
- Sp4 (trans-acting transcription factor 4): (TS20, RNA in situ) PMID:8660867
- Spry1 (sprouty RTK signaling antagonist 1): (TS22, RNA in situ) PMID:11731251
- Spry2 (sprouty RTK signaling antagonist 2): (TS20, RNA in situ) PMID:11960706; (TS22, RNA in situ) PMID:11731251
- Spry4 (sprouty RTK signaling antagonist 4): (TS22, RNA in situ) PMID:11731251
- Srfbp1 (serum response factor binding protein 1): (TS20, RT-PCR) PMID:17931718
- Tbx19 (T-box 19): (TS23, RNA in situ) PMID:18534921; (TS21, RNA in situ) PMID:18534921
- Tbx3 (T-box 3): (TS21, RNA in situ) PMID:18534921
- Tceal1 (transcription elongation factor A (SII)-like 1): (TS21, RNA in situ) PMID:33100228
- Tceal3 (transcription elongation factor A (SII)-like 3): (TS21, RNA in situ) PMID:33100228
- Tceal5 (transcription elongation factor A (SII)-like 5): (TS21, RNA in situ) PMID:33100228
- Tceal8 (transcription elongation factor A (SII)-like 8): (TS21, RNA in situ) PMID:33100228
- Tceal9 (transcription elongation factor A like 9): (TS21, RNA in situ) PMID:33100228
- Tgfbi (transforming growth factor, beta induced): (TS22, RNA in situ) PMID:12963107
- Tle2 (transducin-like enhancer of split 2): (TS20, immunohistochemistry) PMID:9874198
- Tle3 (transducin-like enhancer of split 3): (TS20, RNA in situ) PMID:8989517
- Tmsb10 (thymosin beta 10): (TS20, RNA in situ) PMID:8925915
- Trmt112 (tRNA methyltransferase 11-2): (TS21, RNA in situ) PMID:22685353
- Tshb (thyroid stimulating hormone, beta subunit): (TS20, RNA in situ) PMID:11944940
- Wls (wntless WNT ligand secretion mediator): (TS21, immunohistochemistry) PMID:20549736; (TS21, RNA in situ) PMID:20549736
- Wnt11 (WNT family member 11): (TS22, RNA in situ) PMID:18351662; (TS24, RNA in situ) PMID:18351662; 1 more
- Wnt16 (WNT family member 16): (TS22, RNA in situ) PMID:18351662; (TS20, RNA in situ) PMID:18351662; 1 more
- Zfp592 (zinc finger protein 592): (TS20, RT-PCR) PMID:17931718
- Zhx1 (zinc fingers and homeoboxes 1): (TS20, RNA in situ) PMID:19121383

Identifier: EMAPA:17518
Parent terms: part of adenohypophysis
